Organism: Drosophila melanogaster
Source: FlyBase phenotype annotations (phenotypic class, or the anatomical structure affected)
Aspect: phenotypic class

Genes whose perturbation gives this phenotype (6):
- asp (abnormal spindle): asp<t25> (adult stage) PMID:26620907
- Dad (Daughters against dpp): Dad<212> (somatic clone) PMID:23733344
- Dcr-1 (Dicer-1): Dcr-1<Q1147X> (somatic clone - Minute background, third instar larval stage) PMID:20400939
- Ipk2 (Inositol phosphate kinase 2): Ipk2<20B> (P-stage) PMID:26647185
- Ras64B (Ras oncogene at 64B): Ras64B<17> (adult stage) PMID:32061885; Ras64B<3> (adult stage) PMID:32061885
- Vps2 (Vacuolar protein sorting 2): Vps2<2> (somatic clone) PMID:23676709

Phenotype: hypoplasia
Phenotype that is a reduction in size of an organ or tissue compared to wild-type due to reduced numbers of cells being produced during its development or growth.
Identifier: FBcv:0000724
Parent terms: is a decreased cell number
